mmu-miR-201-5p
Mus musculus, DIANA-TarBase v9

Targets supported by HITS-CLIP (2):
- Rest (RE1-silencing transcription factor)
- Zfr (zinc finger RNA binding protein)

Targets supported by qCLASH (1):
Kars1
